positive regulation of cell adhesion mediated by integrin
Homo sapiens, Harmonizome dataset GO Biological Process Annotations

Any process that activates or increases the frequency, rate, or extent of cell adhesion mediated by integrin. (Gene Ontology, GO_0033630)

Link: http://amigo.geneontology.org/amigo/term/GO:0033630
Set type: biological process
Association: gene-biological process associations from curated gene annotations
Measurement: association by literature curation

Genes (16):
ADAM9, CCL21, CCL5, CIB1, CXCL13, FOXC2, IFT74, NCKAP1L, PIEZO1, PODXL, PTPN6, RAC3, RET, SFRP2, SYK, TGFB2
